# RNA-templated transcription

Organism: Aspergillus nidulans FGSC A4
Source: Gene Ontology annotations
Aspect: biological process
Evidence codes: IEA electronic annotation

The synthesis of an RNA transcript from an RNA template.

Genes annotated directly (2):
- ANIA_02717 (protein rrpC): involved in, IEA
- ANIA_04790 (protein rrpB): involved in, IEA

Identifier: GO:0001172
Synonyms: transcription, RNA-dependent; transcription, RNA-templated
Parent terms: is a RNA biosynthetic process; part of gene expression
